Abnormal circulating immunoglobulin concentration
Homo sapiens, Human Phenotype Ontology gene annotations

An abnormal deviation from normal levels of immunoglobulins in blood.

Identifier: HP:0010701
Synonyms: Abnormal immunoglobulin concentration; Abnormal immunoglobulin level; Abnormal serum immunoglobulin concentration; Abnormal serum immunoglobulin levels; Abnormal serum level of immunoglobulin; Immunoglobulin abnormality
Parent terms: is a Abnormality of humoral immunity; is a Abnormal B cell physiology
Child terms with annotated genes: Decreased circulating immunoglobulin concentration (227); Increased circulating immunoglobulin concentration (122); Abnormal circulating IgA concentration (133); Abnormal circulating IgE concentration (62); Abnormal circulating IgG concentration (140); Abnormal circulating IgM concentration (120); Abnormal circulating IgD concentration (1); Absent circulating kappa chain-bearing immunoglobulin (1)

Genes with this phenotype in their diseases (8):
- SLC7A7 (solute carrier family 7 member 7): Lysinuric protein intolerance (ORPHA:470, occasional)
- TNFRSF1B (TNF receptor superfamily member 1B): Sézary syndrome (ORPHA:3162, occasional)
- IL2RG (interleukin 2 receptor subunit gamma): T-B+NK- severe combined immunodeficiency due to gamma chain deficiency (ORPHA:276, very frequent)
- CD28 (CD28 molecule): Sézary syndrome (ORPHA:3162, occasional)
- IKBKG (inhibitor of nuclear factor kappa B kinase regulatory subunit gamma): Hypohidrotic ectodermal dysplasia with immunodeficiency (ORPHA:98813, very frequent)
- NFKBIA (NFKB inhibitor alpha): Hypohidrotic ectodermal dysplasia with immunodeficiency (ORPHA:98813, very frequent)
- SMARCAL1 (SNF2 related chromatin remodeling annealing helicase 1): Schimke immuno-osseous dysplasia (OMIM:242900)
- CTLA4 (cytotoxic T-lymphocyte associated protein 4): Sézary syndrome (ORPHA:3162, occasional)

Genes in whose patients this phenotype was looked for and not seen (1):
- SRP54 (signal recognition particle 54): neutropenia, severe congenital, 8, autosomal dominant (OMIM:618752, 0/2)

Further genes annotated to more specific terms (290):
AARS1, ADA, ADA2, ADAM17, ADAMTS3, AICDA, AK2, ALB, ALG12, ARHGEF1, ARPC5, ATM, ATP6AP1, ATP6AP2, B2M, BACH2, BCL10, BLM, BLNK, BTK, CARD10, CARD11, CARD9, CARMIL2, CARS1,
CASP10, CASP8, CAVIN1, CBLB, CCBE1, CCND1, CD19, CD247, CD27, CD3D, CD3E, CD3G, CD40, CD40LG, CD55, CD70, CD79A, CD79B, CD81, CDCA7, CDSN, CIITA, CISD2, CNBP, COL1A1,
COL7A1, COPZ1, CPLX1, CR2, CSNK2A1, CTBP1, CTNNBL1, CTPS1, CXCR4, DBR1, DCLRE1C, DMRT2, DNMT3B, DOCK11, DOCK8, DRG1, DSG1, EGFR, ELANE, EPG5, ERCC2, ERCC3, EXTL3, FAS, FASLG,
FAT4, FBXL4, FLNA, FLT3LG, FNIP1, FOXP3, GBA1, GPC3, GPC4, GPR35, GTF2E2, GTF2H5, HELLS, HLA-DQA1, HLA-DQB1, HLA-DRB1, ICOS, ICOSLG, IFIH1, IFNGR1, IGHG2, IGHM, IGKC, IGLL1, IKBKB,
IKZF1, IKZF2, IL12A, IL12RB1, IL21, IL21R, IL2RA, IL2RB, IL6R, IL6ST, IL7R, IPO8, IRAK4, IRF1, IRF2BP2, IRF4, IRF5, ITCH, ITGAV, ITK, ITPR3, IVNS1ABP, JAK3, KDM6A, KLHDC8B,
KMT2D, KNSTRN, KRT14, KRT5, KRT74, KRT9, LAMTOR2, LAT, LCK, LETM1, LIG1, LIG4, LRBA, LRRC8A, LYN, MAN2B1, MAN2B2, MAP3K14, MGAT2, MMEL1, MOGS, MPLKIP, MS4A1, MSN, MST1,
MTHFD1, MTOR, MUC5B, MVK, MYD88, MYSM1, NAE1, NBN, NCKAP1L, NELFA, NFE2L2, NFKB1, NFKB2, NHEJ1, NLRP1, NRAS, NSD2, NSMCE3, OAS1, ORAI1, OTULIN, PDCD1, PEPD, PGM3, PIGG,
PIGT, PIK3CD, PIK3CG, PIK3R1, PLCG2, PLVAP, PMM2, POLD1, POLD3, POLE, POMP, POU2AF1, PRF1, PRIM1, PRKCD, PSMB4, PSMB8, PSMB9, PSTPIP1, PTCRA, PTEN, PTPRC, RAC2, RAG1, RAG2,
RAI1, RASGRP1, RBM8A, RECQL4, REL, RFX5, RFXANK, RFXAP, RIPK1, RMRP, RNF113A, RNF168, RNF31, RNU4ATAC, RNU6ATAC, RPA1, RTEL1, SAMD9L, SASH3, SCARB2, SEC61A1, SEL1L, SEMA4D, SETX, SFTPA2,
SFTPC, SH2D1A, SH3KBP1, SIK3, SKIC2, SKIC3, SLC19A1, SLC25A13, SLC39A7, SLC46A1, SLC5A6, SON, SP110, SPI1, SPIB, SPINK5, SPPL2A, STAT2, STAT3, STAT5B, STAT6, STIM1, STING1, STX11, STXBP2,
SYK, TARS1, TCF3, TCF4, TCN2, TERC, TERT, TFRC, TGFB1, TIMM8A, TLR8, TNFRSF11A, TNFRSF13B, TNFRSF13C, TNFRSF9, TNFSF15, TNPO3, TOM1, TONSL, TOP2B, TP53, TPP2, TRAF3, TRMU, TRNT1,
TTC7A, TYK2, TYMS, UHRF1, UNC13D, UNG, VPS33A, VPS45, WAS, XIAP, ZAP70, ZBTB24, ZEB2, ZNF341, ZNF808
